GO term: transcription coactivator activity
Species: Arabidopsis thaliana
Database: Gene Ontology annotations
Description: A transcription coregulator activity that activates or increases the transcription of specific gene sets via binding to a DNA-binding transcription factor at a specific genomic locus, either on its own or as part of a complex. Coactivators often act by altering chromatin structure and modifications. For example, one class of transcription coactivators modifies chromatin structure through covalent modification of histones. A second class remodels the conformation of chromatin in an ATP-dependent fashion. A third class modulates interactions of DNA-bound DNA-binding transcription factors with other transcription coregulators. A fourth class of coactivator activity is the bridging of a DNA-binding transcription factor to the general (basal) transcription machinery. The Mediator complex, which bridges sequence-specific DNA binding transcription factors and RNA polymerase, is also a transcription coactivator.
Identifier: GO:0003713
Synonyms: transcription co-activator activity
Parent terms: is a transcription coregulator activity
Aspect: molecular function
Evidence codes: IBA biological aspect of ancestor; IDA direct assay; IEA electronic annotation; IGI genetic interaction; IPI physical interaction; ISS sequence or structural similarity; NAS non-traceable author statement

Genes annotated directly (15):
- GIF2 (GRF1-interacting factor 2): enables, ISS PMID:12974814
- MBF1A (multiprotein bridging factor 1A): enables, IGI with SGD:S000007253 PMID:14988493; IEA
- AT2G01710 (Chaperone DnaJ-domain superfamily protein): enables, IDA PMID:30589221
- AT1G62970 (Chaperone DnaJ-domain superfamily protein): enables, IDA PMID:33445404
- TIP (TCV-interacting protein): enables, IDA PMID:11041886
- PFT1 (phytochrome and flowering time regulatory protein (PFT1)): enables, NAS PMID:12815435; IPI with MYC2, ABI5 PMID:22822206
- GIF3 (GRF1-interacting factor 3): enables, ISS PMID:12974814
- NRB4 (mediator of RNA polymerase II transcription subunit 15a-like protein): enables, IDA PMID:27246098; IEA; IBA
- MBF1C (multiprotein bridging factor 1C): enables, IGI with SGD:S000007253 PMID:14988493; IEA
- GIP1: enables, IDA PMID:25387999
- LUH (LEUNIG-like protein): enables, IDA PMID:21518777
- MBF1B (multiprotein bridging factor 1B): enables, IGI with SGD:S000007253 PMID:14988493; IEA
- ADA2B (ADA2 2B): enables, IDA PMID:12747832; IEA; IBA
- AN3 (SSXT family protein): enables, ISS PMID:12974814
- GAI (GRAS family transcription factor family protein): enables, IDA PMID:25035403

Genes annotated directly: enables, IBA (21):
AT1G64490, AT2G24530, AT2G28230, AT3G09180, AT4G09070, AT4G31440, AT4G33890, AT5G03220, AT5G03500, AT5G42060, AT5G67410, GCT, HAC1, HAC12, HAC2, HAC4, HAC5, MED6, TAF6B, TAFII21, TAFII59

Genes annotated directly: enables, IEA (4):
- AT1G15770 (mediator of RNA polymerase II transcription subunit)
- AT1G15772 (mediator of RNA polymerase II transcription subunit)
- AT1G15790 (mediator of RNA polymerase II transcription subunit 15a-like protein)
- AT2G14045 (c-Myc-binding protein)

Genes annotated directly: enables, IEA; IBA (7):
- AT2G10440 (mediator of RNA polymerase II transcription subunit)
- KELP (transcriptional coactivator p15 (PC4) family protein (KELP))
- KIWI (ssDNA-binding transcriptional regulator)
- AT5G11680 (classical AGP protein)
- ADA2A (ADA2 2A)
- AT5G09240 (ssDNA-binding transcriptional regulator)
- AT3G27100 (transcription/mRNA export factor)

Complexes and other annotated entities (1):
- TGA2-NPR1 complex: enables, IDA PMID:17172357
